Organism: Homo sapiens
Source: Probes & Drugs

Targets (13):
- ADRA1A (adrenoceptor alpha 1A): biochemical pActivity 6.0
- ADRA1B (adrenoceptor alpha 1B): biochemical pActivity 6.0
- ADRA1D (adrenoceptor alpha 1D): biochemical pActivity 6.0
- ADRA2A (adrenoceptor alpha 2A): biochemical pActivity 6.9
- ADRA2B (adrenoceptor alpha 2B): biochemical pActivity 6.9
- ADRA2C (adrenoceptor alpha 2C): biochemical pActivity 6.9
- ALB (albumin): biochemical pActivity 4.92
- ALDH1A1 (aldehyde dehydrogenase 1 family member A1): biochemical pActivity 8.35
- MRAY: biochemical pActivity 5.05
- MURG: biochemical pActivity 5.0
- SLC6A2 (solute carrier family 6 member 2): biochemical pActivity 7.8
- SLC6A4 (solute carrier family 6 member 4): biochemical pActivity 7.3
- VANX: biochemical pActivity 4.21

Compound: VANCOMYCIN
